Disease: Laron Syndrome
Species: Homo sapiens
Database: DisGeNET, all sources
UMLS: C0271568
Class: Disease or Syndrome

Score 0.3 or more (1):
GHR

Score 0.1 to 0.3 (2):
- GH1 (growth hormone 1)
- IGF1 (insulin like growth factor 1)

Score below 0.1, mostly text-mined (17):
IGFBP3, STAT5B, BCL2, CASP3, CASP9, EGF, GHRHR, IGHD, OPA1, PROP1, SOAT1, STAT5A, TGM2, TXNIP, DESI1, SLC35G1, SNORA44
